Relations of Saccharomyces cerevisiae PUS7 in curated interaction databases, through Pathway Commons

PUS7 interacts with AAR2 (IntAct) [PMID 16429126]; CCT6 (IntAct) [PMID 19536198]; EHD3 (IntAct) [PMID 16429126]; GBP2 (IntAct) [PMID 16429126]; HAS1 (IntAct) [PMID 16554755]; IMD3 (IntAct/BioGRID) [PMID 16429126]; IMD4 (IntAct/BioGRID) [PMID 16429126]; MRP1 (IntAct) [PMID 16429126]; MRPS16 (IntAct) [PMID 16429126]; MRPS17 (IntAct) [PMID 16429126]; MRPS28 (IntAct) [PMID 16429126]; MRPS35 (IntAct) [PMID 16429126]; MRPS5 (IntAct/BioGRID) [PMID 11805826, 16429126]; MRPS9 (IntAct) [PMID 16429126]; NIP7 (IntAct) [PMID 16554755]; NOB1 (IntAct) [PMID 16554755]; NOP2 (IntAct) [PMID 16554755]; NRD1 (IntAct) [PMID 16429126]; NRP1 (IntAct) [PMID 16429126]; PAB1 (IntAct/BioGRID) [PMID 16429126]; PSD2 (IntAct) [PMID 16429126]; RPS20 (IntAct) [PMID 16429126]; RRP8 (IntAct) [PMID 16429126]; SEN1 (IntAct) [PMID 16429126]; SSA1 (IntAct) [PMID 16429126].
PUS7 interacts with SSA2 (IntAct) [PMID 19536198]; TAN1 (IntAct/BioGRID) [PMID 16429126]; TIF1 (IntAct) [PMID 16429126]; UTP20 (IntAct) [PMID 16429126]; XRN1 (IntAct) [PMID 16429126].